TRPS1 (transcriptional repressor GATA binding 1)
Homo sapiens, ChEA3 tissue library, retina

Content: genes co-expressed with the factor in samples of this tissue

Co-expressed genes (300):
PIK3C2A, NFATC2, RNF149, HECA, ETF1, IL5, FGF21, PSG2, CD2AP, LARP1, ADM, ZDHHC3, MSX1, SEL1L, PTP4A2, SP5, MAJIN, PSMD11, SLC7A1, CHAC1, DOLPP1, ARHGEF2, OSBP, ZNF213, BARX1,
AC079781.5, ATF3, NET1, MAFA, UBQLN1, RBP7, RP11-244K5.6, ANKRD40, SRXN1, SIRPA, YTHDF3, NAA30, PKNOX2, DUX4L19, DUX4L18, PIK3CB, RAPGEF1, ARF1, PDXDC1, CEBPG, STAU1, ERO1B, SEMA4D, ARFGEF3, ARAP2,
DUX4L16, LITAF, MAP3K9, KRTAP5-1, RUBCN, CCSER2, TPM3, SAMD4A, YBX2, TBXT, GNA13, CERT1, TPST1, KCNK13, GATAD2A, UBE3C, MAP3K10, GFOD1, DCAF10, CEBPA, SESN2, MAP3K2, MCAM, CDR2L, TMEM131,
CD55, GCH1, COG5, DERL3, SPCS3, NOP9, MIEF1, DAZAP1, TMEM248, PCDH1, ERC1, ZNF280B, SEC16A, LASP1, HSPH1, TRIP12, BRD4, LARP4B, PICALM, LARS1, RP11-216F5.1, HDLBP, BEND3, P2RY2, ZBTB2,
MLEC, MRGPRX2, PGAM5P1, CREBBP, OCRL, OVOL2, RB1, FLNC, DOCK6, RAB5B, PRR18, ASNS, ANKRD30BL, SLC31A1, MRAS, RP11-1292F20.1, MKX, DLEC1P1, SIX2, YTHDF2, IFNA20P, IQGAP1, EPRS1, ISCU, NOMO3,
RP11-715F3.1, RP11-717A5.1, ADM2, SLC39A8, RP11-564D11.3, RP3-336K20__B.2, DUX4L26, DRD5P1, PGBP, IRS2, RALA, CTH, CYP51A1, HLA-A, FOSL2, GATA5, RNF10, KIF5B, BMP8A, CUL4A, GARS1, KLHDC7B, UBE4A, DUX4L17, PSMD5,
REXO1, CSNK2A1, UBQLN4P1, PSME4, NKX3-1, PALLD, UBE2O, XPO7, NFKBIB, SHQ1, CNOT6LP1, PTBP3, CHRD, CHMP4C, ELOVL5, MEX3D, DENR, RP11-1281K21.9, MFHAS1, YOD1, CALU, ILRUN, SEC61A1, DNAJA2, OSBPL8,
STK40, SERTAD2, DDX43, C1QL4, OTUD1, CRACDL, IFRD1, IARS1, CUL5, LMO4, SBNO1, VN1R84P, OSGIN2, IFNLR1, GOLGA4, CCDC117, TRIM58, HCFC1, HUWE1, RIMOC1, OOSP1, RP11-678G14.6, TMED5, RP11-153F5.3, GRPEL2,
HLA-B, MTCO2P4, TMED7-TICAM2, ISM2, PAQR5, AC255361.1, BICD2, ALS2, RP11-350E12.5, AC087651.2, RASSF3, IGF2BP2, UFM1, ISCA1P4, DOCK5, PKN1, SAMD4B, RNF168, SLC39A14, CSNK1A1, MCOLN1, RPF2, SLC67A2, EEF1A1P40, TNRC6A,
PHOSPHO1, MB21D2, RHOXF1P1, CLTC, MSMO1, ATL3, PLAGL2, GFPT1, ZBTB21, KRT18P41, PROSER1, SYPL2, GCLM, PPP6R1, FAM91A1, KPNA4, AC236040.1, RP11-377K22.2, SLC41A2, IGHV2OR16-5, HTR7, RAB14, WIZ, SVIP, RP11-11A9.2,
CTBP2P6, NRDC, USO1, RRAGC, RNF114, RP11-492O8.1, SERP1, KMT5A, RP11-400G3.5, USP14, ROCK1, FBXO33, SMC2, ATP1B3, BROX, TRAPPC14, SBF1, TTLL8, EIF3A, LRRC59, RHEB, SLMAP, EIF4EP4, ACAP2, ATP11B,
EIF5, VAMP3, KRT31, ACBD3, RP11-737G21.1, OR2AO1P, VPS4B, GLIS3, SEC24A, UPF1, FAM90A16, KRTAP5-2, EYA4, NGEF, NIPA2, SPOPL, CNOT1, GNA11, TSC22D2, EP300, PSAT1, GTSF1L, PPP2R2A, VGLL2, GRB2
